Phenotype: Intercostal muscle weakness
Species: Homo sapiens
Database: Human Phenotype Ontology gene annotations
Description: Lack of strength of the intercostal muscles, i.e., of the muscle groups running along the ribs that create and move the chest wall.
Identifier: HP:0004878
Synonyms: Muscle weakness between ribs
Parent terms: is a Muscle weakness; is a Respiratory insufficiency

Genes with this phenotype in their diseases (11):
- ITGA7 (integrin subunit alpha 7): Congenital fiber-type disproportion myopathy (ORPHA:2020, occasional)
- TPM2 (tropomyosin 2): Congenital fiber-type disproportion myopathy (ORPHA:2020, occasional)
- MAP3K20 (mitogen-activated protein kinase kinase kinase 20): Congenital fiber-type disproportion myopathy (ORPHA:2020, occasional)
- MYL2 (myosin light chain 2): Congenital fiber-type disproportion myopathy (ORPHA:2020, occasional)
- VRK1 (VRK serine/threonine kinase 1): pontocerebellar hypoplasia type 1A (OMIM:607596, 1/2)
- HACD1 (3-hydroxyacyl-CoA dehydratase 1): Congenital fiber-type disproportion myopathy (ORPHA:2020, occasional)
- SELENON (selenoprotein N): Congenital fiber-type disproportion myopathy (ORPHA:2020, occasional)
- ACTA1 (actin alpha 1, skeletal muscle): Congenital fiber-type disproportion myopathy (ORPHA:2020, occasional)
- TPM3 (tropomyosin 3): Congenital fiber-type disproportion myopathy (ORPHA:2020, occasional)
- TRPV4 (transient receptor potential cation channel subfamily V member 4): Charcot-Marie-Tooth disease axonal type 2C (OMIM:606071)
- LAMA2 (laminin subunit alpha 2): Laminin subunit alpha 2-related congenital muscular dystrophy (ORPHA:258, occasional)
